Gene list: Hemoglobin SC disease
Species: Homo sapiens
Database: Enrichr library Rare Diseases AutoRIF Gene Lists
Set type: genes associated with a disease
Resource: https://amp.pharm.mssm.edu/geneshot/

Genes (131):
- RBP4 (retinol binding protein 4)
- F2 (coagulation factor II, thrombin)
- NFE2L2 (NFE2 like bZIP transcription factor 2)
- SCT (secretin)
- NOS2 (nitric oxide synthase 2)
- CCL5 (C-C motif chemokine ligand 5)
- ARHGEF1 (Rho guanine nucleotide exchange factor 1)
- CASP3 (caspase 3)
- IL1RAP (interleukin 1 receptor accessory protein)
- ECD (ecdysoneless cell cycle regulator)
- BCR (BCR activator of RhoGEF and GTPase)
- SARAF (store-operated calcium entry associated regulatory factor)
- TLR3 (toll like receptor 3)
- LTB (lymphotoxin beta)
- TNFSF14 (TNF superfamily member 14)
- CD68 (CD68 molecule)
- EGFR (epidermal growth factor receptor)
- CXCL10 (C-X-C motif chemokine ligand 10)
- CD4 (CD4 molecule)
- IDE (insulin degrading enzyme)
- MTR (5-methyltetrahydrofolate-homocysteine methyltransferase)
- PON1 (paraoxonase 1)
- HBD (hemoglobin subunit delta)
- HBB (hemoglobin subunit beta)
- CD163 (CD163 molecule)
- DBP (D-box binding PAR bZIP transcription factor)
- HBA1 (hemoglobin subunit alpha 1)
- ANGPT1 (angiopoietin 1)
- BORA (BORA aurora kinase A activator)
- HP (haptoglobin)
- DBI (diazepam binding inhibitor, acyl-CoA binding protein)
- MAPK8 (mitogen-activated protein kinase 8)
- SAG (S-antigen visual arrestin)
- PRL (prolactin)
- TEC (tec protein tyrosine kinase)
- PAH (phenylalanine hydroxylase)
- CIT (citron rho-interacting serine/threonine kinase)
- ARC (activity regulated cytoskeleton associated protein)
- CAPS (calcyphosine)
- EPO (erythropoietin)
- GAPDH (glyceraldehyde-3-phosphate dehydrogenase)
- SLA (Src like adaptor)
- FAS (Fas cell surface death receptor)
- NOTO (notochord homeobox)
- TGFB1 (transforming growth factor beta 1)
- SCD (stearoyl-CoA desaturase)
- PLN (phospholamban)
- DST (dystonin)
- SERPINE1 (serpin family E member 1)
- RIDA (reactive intermediate imine deaminase A)
- RHO (rhodopsin)
- CRP (C-reactive protein)
- MARS1 (methionyl-tRNA synthetase 1)
- CAST (calpastatin)
- BCL6 (BCL6 transcription repressor)
- CD40 (CD40 molecule)
- CD40LG (CD40 ligand)
- TES (testin LIM domain protein)
- C2 (complement C2)
- PIP (prolactin induced protein)
- FES (FES proto-oncogene, tyrosine kinase)
- REN (renin)
- ANG (angiogenin)
- SERPING1 (serpin family G member 1)
- HBA2 (hemoglobin subunit alpha 2)
- HMOX1 (heme oxygenase 1)
- SSB (small RNA binding exonuclease protection factor La)
- IL6 (interleukin 6)
- CD36 (CD36 molecule (CD36 blood group))
- CD34 (CD34 molecule)
- PTH (parathyroid hormone)
- IGFBP3 (insulin like growth factor binding protein 3)
- HEBP1 (heme binding protein 1)
- PTEN (phosphatase and tensin homolog)
- POLE (DNA polymerase epsilon, catalytic subunit)
- C5 (complement C5)
- ATG5 (autophagy related 5)
- HIF1A (hypoxia inducible factor 1 subunit alpha)
- GAP43 (growth associated protein 43)
- ICAM1 (intercellular adhesion molecule 1)
- FH (fumarate hydratase)
- VWF (von Willebrand factor)
- ANGPT2 (angiopoietin 2)
- MOS (MOS proto-oncogene, serine/threonine kinase)
- C4B (complement C4B (Chido/Rodgers blood group))
- BID (BH3 interacting domain death agonist)
- ADA (adenosine deaminase)
- ANXA1 (annexin A1)
- ABO (ABO, alpha 1-3-N-acetylgalactosaminyltransferase and alpha 1-3-galactosyltransferase)
- NNT (nicotinamide nucleotide transhydrogenase)
- CXCR1 (C-X-C motif chemokine receptor 1)
- TG (thyroglobulin)
- KIT (KIT proto-oncogene, receptor tyrosine kinase)
- KY (kyphoscoliosis peptidase)
- IL1B (interleukin 1 beta)
- C3 (complement C3)
- F5 (coagulation factor V)
- FEV (FEV transcription factor, ETS family member)
- CA2 (carbonic anhydrase 2)
- TAT (tyrosine aminotransferase)
- TNFRSF14 (TNF receptor superfamily member 14)
- CXCL1 (C-X-C motif chemokine ligand 1)
- TNFRSF1A (TNF receptor superfamily member 1A)
- TLE5 (TLE family member 5, transcriptional modulator)
- MTHFR (methylenetetrahydrofolate reductase)
- TERT (telomerase reverse transcriptase)
- LCAT (lecithin-cholesterol acyltransferase)
- TNN (tenascin N)
- LCN2 (lipocalin 2)
- CXCL6 (C-X-C motif chemokine ligand 6)
- TRH (thyrotropin releasing hormone)
- SELE (selectin E)
- RAN (RAN, member RAS oncogene family)
- MSC (musculin)
- IL10 (interleukin 10)
- NPL (N-acetylneuraminate pyruvate lyase)
- GSTP1 (glutathione S-transferase pi 1)
- TNF (tumor necrosis factor)
- APOB (apolipoprotein B)
- GLP1R (glucagon like peptide 1 receptor)
- HGF (hepatocyte growth factor)
- CCL2 (C-C motif chemokine ligand 2)
- GHRH (growth hormone releasing hormone)
- ATG7 (autophagy related 7)
- HAVCR1 (hepatitis A virus cellular receptor 1)
- NOS3 (nitric oxide synthase 3)
- UGT1A1 (UDP glucuronosyltransferase family 1 member A1)
- ASL (argininosuccinate lyase)
- G6PD (glucose-6-phosphate dehydrogenase)
- CIC (capicua transcriptional repressor)
- VHL (von Hippel-Lindau tumor suppressor)
